Gene list: PROX1
Species: Homo sapiens
Database: Harmonizome dataset Pathway Commons Protein-Protein Interactions
Description: prospero homeobox 1. The protein encoded by this gene is a member of the homeobox transcription factor family. Members of this family contain a homeobox domain that consists of a 60-amino acid helix-turn-helix structure that binds DNA and RNA. The protein encoded by this gene is conserved across vertebrates and may play an essential role during development. Altered levels of this protein have been reported in cancers of different organs, such as colon, brain, blood, breast, pancreas, liver and esophagus. Alternative splicing results in multiple transcript variants. [provided by RefSeq, Jul 2012] (NCBI Entrez Gene Database, 5629)
Link: http://www.ncbi.nlm.nih.gov/gene/5629
Set type: interacting protein
Association: protein-protein associations from low-throughput or high-throughput protein-protein interaction data
Measurement: association by data aggregation

Genes (20):
CREBBP, CTBP2, EP300, ESRRA, ESRRG, GIT2, HDAC3, HNF1A, HNF4A, IRF4, LBH, NR3C2, NR5A1, NR5A2, PAX6, PPARD, RORA, SMAD3, SUMO1, ZBTB3
